Organism: Homo sapiens
Source: Rat Genome Database disease ontology annotations
Evidence codes: IAGP association of genotype and phenotype

Genes annotated directly (1):
- DEGS1 (delta 4-desaturase, sphingolipid 1): IAGP from ClinVar; IAGP from OMIM; IAGP from ClinVar PMID:25741868; 1 more

Disease: hypomyelinating leukodystrophy 18
A hypomyelinating leukodystrophy characterized by onset of global developmental delay in infancy or early childhood that has material basis in homozygous or compound heterozygous mutation in the DEGS1 gene on chromosome 1q42.
Identifier: DOID:0070399
Synonyms: DEGS1-RELATED CONDITION; HLD18
Parent terms: is a autosomal recessive disease; is a hypomyelinating leukodystrophy
